# Aortic Diseases

Organism: Homo sapiens
Source: Harmonizome dataset HuGE Navigator Gene-Phenotype Associations
Set type: phenotype
Association: gene-phenotype associations by automated GWAS curation
Measurement: genetic association by text-mining

Genes (24):
FGG, POSTN, APOE, FGA, LDLR, PHACTR1, AGTR1, ACE, CDKN2B-AS1, USF1, APOA5, ENPP1, HLA-DRB1, VKORC1, HLA-A, TNF, MT-TL1, MMP3, TLR4, MGP, VEGFA, HLA-B, AHSG, ADAMTS7
